Organism: Mus musculus
Source: Gene Ontology annotations
Aspect: biological process
Evidence codes: IMP mutant phenotype

Genes annotated directly (1):
- Shh (sonic hedgehog signaling molecule): involved in, IMP PMID:12399320

GO term: positive regulation of ureter smooth muscle cell differentiation
Any process that activates or increases the frequency, rate or extent of ureter smooth muscle cell differentiation.
Identifier: GO:2000063
Parent terms: is a positive regulation of smooth muscle cell differentiation; is a positive regulation of multicellular organismal process; is a regulation of ureter smooth muscle cell differentiation
Regulates: positively regulates ureter smooth muscle cell differentiation
